Organism: Escherichia coli K-12
Source: Gene Ontology annotations
Aspect: molecular function
Evidence codes: IBA biological aspect of ancestor; IDA direct assay

Genes annotated directly (1):
- selB (selenocysteyl-tRNA-specific translation elongation factor): enables, IDA PMID:8483932; IBA

GO term: selenocysteine insertion sequence binding
Binding to a selenocysteine insertion sequence (SECIS), a regulatory sequence within mRNA which directs incorporation of a selenocysteine at a stop codon (UGA) during translation.
Identifier: GO:0035368
Synonyms: SECIS binding
Parent terms: is a mRNA binding
